# Lymphocytic infiltration of the colorectal mucosa

Organism: Homo sapiens
Source: Human Phenotype Ontology gene annotations

Abnormally increased intraepithelial lymphocyte count. This finding may be appreciated as large numbers of surface intraepithelial lymphocytes as seen (for instance) with hematoxylin and eosin staining of a colonic biopsy sample taken during colonoscopy.

Genes with this phenotype in their diseases (1):
- CTLA4 (cytotoxic T-lymphocyte associated protein 4): autoimmune lymphoproliferative syndrome due to CTLA4 haploinsufficiency (OMIM:616100); Autoimmune lymphoproliferative syndrome due to CTLA4 haploinsuffiency (ORPHA:436159, occasional)

Identifier: HP:0032216
Parent terms: is a Abnormal large intestinal mucosa morphology
